PD134865
Homo sapiens, Probes & Drugs

Targets (18):
- ABL1 (ABL proto-oncogene 1, non-receptor tyrosine kinase): covalent
- AURKA (aurora kinase A): covalent
- BLK (BLK proto-oncogene, Src family tyrosine kinase): covalent
- EGFR (epidermal growth factor receptor): covalent; biochemical pActivity 8.22
- ERBB2 (erb-b2 receptor tyrosine kinase 2): covalent; biochemical pActivity 8.49
- ERBB4 (erb-b2 receptor tyrosine kinase 4): covalent; biochemical pActivity 8.4
- FGFR1 (fibroblast growth factor receptor 1): covalent
- FLT1 (fms related receptor tyrosine kinase 1): covalent
- FLT3 (fms related receptor tyrosine kinase 3): covalent
- IGF1R (insulin like growth factor 1 receptor): covalent
- INSR (insulin receptor): covalent
- JAK2 (Janus kinase 2): covalent
- KIT (KIT proto-oncogene, receptor tyrosine kinase): covalent
- MAP2K1 (mitogen-activated protein kinase kinase 1): covalent
- MET (MET proto-oncogene, receptor tyrosine kinase): covalent
- PDGFRA (platelet derived growth factor receptor alpha): covalent
- PDGFRB (platelet derived growth factor receptor beta): covalent
- PTK2 (protein tyrosine kinase 2): covalent
